regulation of nucleotide-excision repair
Homo sapiens, Harmonizome dataset GO Biological Process Annotations 2025

Any process that modulates the frequency, rate or extent of nucleotide-excision repair. (Gene Ontology, GO_2000819)

Link: http://amigo.geneontology.org/amigo/term/GO:2000819
Set type: biological process
Association: gene-biological process associations from curated gene annotations
Measurement: association by literature curation

Genes (27):
- ACTL6A (actin like 6A)
- ACTL6B (actin like 6B)
- ARID1A (AT-rich interaction domain 1A)
- ARID1B (AT-rich interaction domain 1B)
- ARID2 (AT-rich interaction domain 2)
- BCL7A (BAF chromatin remodeling complex subunit BCL7A)
- BCL7B (BAF chromatin remodeling complex subunit BCL7B)
- BCL7C (BAF chromatin remodeling complex subunit BCL7C)
- BRD7 (bromodomain containing 7)
- DPF1 (double PHD fingers 1)
- DPF2 (double PHD fingers 2)
- DPF3 (double PHD fingers 3)
- ERCC8 (ERCC excision repair 8, CSA ubiquitin ligase complex subunit)
- KAT7 (lysine acetyltransferase 7)
- PBRM1 (polybromo 1)
- PHF10 (PHD finger protein 10)
- POTEF (POTE ankyrin domain family member F)
- RAD52 (RAD52 DNA repair protein)
- SMARCA2 (SWI/SNF related BAF chromatin remodeling complex subunit ATPase 2)
- SMARCA4 (SWI/SNF related BAF chromatin remodeling complex subunit ATPase 4)
- SMARCB1 (SWI/SNF related BAF chromatin remodeling complex subunit B1)
- SMARCC1 (SWI/SNF related BAF chromatin remodeling complex subunit C1)
- SMARCC2 (SWI/SNF related BAF chromatin remodeling complex subunit C2)
- SMARCD1 (SWI/SNF related BAF chromatin remodeling complex subunit D1)
- SMARCD2 (SWI/SNF related BAF chromatin remodeling complex subunit D2)
- SMARCD3 (SWI/SNF related BAF chromatin remodeling complex subunit D3)
- SMARCE1 (SWI/SNF related BAF chromatin remodeling complex subunit E1)
